Organism: Mus musculus (genes given as human orthologs)
Source: Harmonizome dataset MPO Gene-Phenotype Associations
Set type: phenotype
Association: gene-phenotype associations from phenotyping studies of knockout mice
Measurement: association by various assays depending on phenotype

Genes (20):
ANXA1 APOE CADPS CHGA CHGB DRD2 EGLN3 FOXA1 ITSN1 LEP LRRK2 LY6E PLA2G10 RCAN1 SLC23A2 SMPD3 SNAPIN TFAP2A TLR2 VAV2

Set: abnormal adrenal gland secretion
altered ability of the surparenal gland to produce or secrete hormones (Mammalian Phenotype Ontology, MP_0001739)
Link: http://www.informatics.jax.org/searches/Phat.cgi?id=MP:0001739
